Organism: Pseudomonas aeruginosa PAO1
Source: Gene Ontology annotations
Aspect: molecular function
Evidence codes: IBA biological aspect of ancestor; IEA electronic annotation

Genes annotated directly (3):
- moaC (molybdenum cofactor biosynthesis protein MoaC): enables, IEA
- moaA2: enables, IBA
- moaA1 (molybdenum cofactor biosynthesis protein A): enables, IBA

GO term: cyclic pyranopterin monophosphate synthase activity
Catalysis of the reaction: (8S)-3',8-cyclo-7,8-dihydroguanosine 5'-triphosphate = cyclic pyranopterin phosphate + diphosphate.
Identifier: GO:0061799
Parent terms: is a phosphorus-oxygen lyase activity
